Organism: Homo sapiens
Source: miEAA, GO Annotations indirect mature

microRNAs (119):
- hsa-miR-3124-3p
- hsa-miR-338-5p
- hsa-miR-4306
- hsa-miR-7156-3p
- hsa-miR-874-3p
- hsa-miR-103a-3p
- hsa-miR-603
- hsa-miR-149-3p
- hsa-miR-4719
- hsa-miR-3944-5p
- hsa-miR-6752-5p
- hsa-miR-195-3p
- hsa-miR-7845-5p
- hsa-miR-148b-3p
- hsa-miR-1249-5p
- hsa-miR-192-5p
- hsa-miR-4742-5p
- hsa-miR-4690-5p
- hsa-miR-6842-5p
- hsa-miR-3185
- hsa-miR-466
- hsa-miR-3158-5p
- hsa-miR-502-5p
- hsa-miR-4524a-3p
- hsa-miR-3689b-3p
- hsa-miR-4514
- hsa-miR-6756-5p
- hsa-miR-608
- hsa-miR-1273h-5p
- hsa-miR-541-5p
- hsa-miR-3689a-3p
- hsa-miR-6803-5p
- hsa-miR-152-3p
- hsa-miR-6511a-5p
- hsa-miR-19b-3p
- hsa-miR-5689
- hsa-miR-329-3p
- hsa-miR-3126-5p
- hsa-miR-3925-5p
- hsa-miR-4428
- hsa-miR-30b-3p
- hsa-miR-648
- hsa-miR-6751-5p
- hsa-miR-148a-3p
- hsa-miR-6779-5p
- hsa-miR-4778-5p
- hsa-miR-4680-5p
- hsa-miR-16-2-3p
- hsa-miR-4482-5p
- hsa-miR-877-5p
- hsa-miR-761
- hsa-miR-4691-3p
- hsa-miR-8485
- hsa-miR-4436b-3p
- hsa-miR-7-1-3p
- hsa-miR-3619-5p
- hsa-miR-3130-5p
- hsa-miR-4644
- hsa-miR-101-5p
- hsa-miR-4672
- hsa-miR-1184
- hsa-miR-1910-3p
- hsa-miR-873-5p
- hsa-miR-1825
- hsa-miR-3678-3p
- hsa-miR-3159
- hsa-miR-4692
- hsa-miR-2467-3p
- hsa-miR-376c-3p
- hsa-miR-31-5p
- hsa-miR-6835-5p
- hsa-miR-3689c
- hsa-miR-6797-5p
- hsa-miR-4298
- hsa-miR-130b-5p
- hsa-miR-16-5p
- hsa-miR-19a-3p
- hsa-miR-4640-5p
- hsa-miR-34a-3p
- hsa-miR-215-5p
- hsa-miR-15b-5p
- hsa-miR-3065-5p
- hsa-miR-4762-3p
- hsa-miR-589-5p
- hsa-miR-6766-5p
- hsa-miR-4539
- hsa-miR-221-3p
- hsa-miR-1302
- hsa-miR-1233-5p
- hsa-miR-942-3p
- hsa-miR-6780a-5p
- hsa-miR-6799-5p
- hsa-miR-6165
- hsa-miR-6508-3p
- hsa-miR-6785-5p
- hsa-miR-4728-5p
- hsa-miR-4726-5p
- hsa-miR-4651
- hsa-miR-7-2-3p
- hsa-miR-4802-3p
- hsa-miR-324-5p
- hsa-miR-7110-5p
- hsa-miR-7106-5p
- hsa-miR-3941
- hsa-miR-130b-3p
- hsa-miR-6883-5p
- hsa-miR-449b-3p
- hsa-miR-185-5p
- hsa-miR-1205
- hsa-miR-552-3p
- hsa-miR-6778-5p
- hsa-miR-4648
- hsa-miR-17-3p
- hsa-miR-544a
- hsa-miR-6875-5p
- hsa-miR-214-3p
- hsa-miR-362-3p
- hsa-miR-107
- hsa-miR-3679-3p

microRNA set: positive regulation of glycoprotein metabolic process (GO:1903020)
